Relations of Homo sapiens E2F1 in MSigDB transcription factor motif sets, through Pathway Commons

E2F1 controls expression of AAMDC; ABCB9; ABCE1; ABCF2; ABI2; ACBD6; ACO2; ACTN3; ACTN4; ADAM23; ADAMTS2; ADAMTS9; ADAMTSL3; ADCY8; AHCTF1; AK2; ALDH6A1; AMD1; ANAPC10; ANKHD1; ANKHD1-EIF4EBP3; ANKRD13A; AP1S1; AP1S2; AP4M1.
E2F1 controls expression of APH1A; APLN; APOE; APPL1; AREL1; ARHGAP11A; ARHGAP6; ARHGEF12; ARHGEF19; ARID4A; ARPC1A; ARPC5L; ARRB2; ARRDC1-AS1; ARX; ASCL1; ASXL2; ATAD2; ATAD5; ATE1; ATF5; ATF7; ATM; ATP1B4; ATP5MC2.
E2F1 controls expression of ATRX; ATXN1; ATXN3; AXIN2; BAG6; BAHD1; BARHL1; BMAL1; BMP2; BORA; BRAF; BRME1; BRMS1L; BRPF1; BTBD10; C1orf43; C6orf89; CA2; CACNA1G; CADM1; CADM2; CALM1; CALM2; CAND1; CASP2.
E2F1 controls expression of CASP8AP2; CBARP; CBX3; CBX4; CBX5; CCDC107; CCDC150; CCDC47; CCNT1; CDC20B; CDC25A [PMID 7623816, 8700224, 10373518, 10454584, 17531812, 23240008]; CDC45 [PMID 10692433]; CDC5L; CDC6 [PMID 9520412, 9778043, 17531812]; CDCA7; CDH2; CDK1 [PMID 7623816, 7929342, 9192872, 10766737, 11959842, 15510213]; CDK2AP1; CDK6; CDK9; CDKN1B [PMID 15713665, 17704056]; CDKN1C; CDT1 [PMID 14990995]; CDX1; CELF4.
E2F1 controls expression of CENPB; CGGBP1; CHD4; CHRM4; CHTF18; CIT; CLPTM1; CLSPN; CLTA; CNOT3; CNOT9; CORT; CPNE5; CPSF7; CRLS1; CSRNP1; CTCF; CTDSP1; CTDSPL2; CTNND2; CTPS2; CXXC1; CYTH2; DAXX; DBR1.
E2F1 controls expression of DCK; DCLK1; DCLRE1A; DCTPP1; DDB2; DDX17; DDX42; DDX50; DGCR8; DHH; DIO3; DLEU1; DLEU2; DLG3; DLST; DMD; DNAI4; DNAJC11; DNAJC5G; DNAJC9; DNMT1; DOLK; DPYSL2; DTL; DUSP6.
E2F1 controls expression of DUSP7; E2F3; E2F7; E2F8; ECE1; EDEM1; EDRF1; EED [PMID 14532106]; EFNA5; EGR3; EHBP1; EIF1AX; EIF1AY; EIF3K; EIF4A1; EIF4B; EIF4G1; EIF5; EIF5A; ELAVL4; ELK3; ELMO2; EMSY; EN1; ENHO.
E2F1 controls expression of ENPP1; EPC1; EPHB1; EPHB2; ERBIN; ERF; ERG; ERH; ESPL1; ETV4; EVA1B; EZH2 [PMID 14532106]; FAF1; FAM120C; FAM216A; FAM219A; FAM72A; FANCC; FANCD2; FANCG; FAU; FBXO5 [PMID 11988738]; FBXO9; FBXW4; FCF1.
E2F1 controls expression of FGF11; FGF13; FGF9; FHOD1; FIZ1; FKBP2; FKBP5; FLI1; FMO4; FOSL1; FOSL2; FOXO3; FUT8; FXR2; FZD1; GABPB2; GABRB3; GADD45B; GAPDH; GATA1; GCH1; GEN1; GGA1; GINS3; GLRA3.
E2F1 controls expression of GMNN; GNB2; GNG4; GNL3; GON7; GPBP1; GPC2; GPD1L; GPN3; GPRC5B; GPS2; GRIA4; GRIK1; GRIK2; GSPT1; GTF2A1; H1-3; H2AC12; H2AZ1; H2AZ2; H2BC10; H2BC12; H3C1; H4C1; HAPSTR1.
E2F1 controls expression of HCN3; HIRA; HMBOX1; HMBS; HMGA1; HMGA2; HMGB1; HMGN2; HMGXB4; HNRNPA1; HNRNPA2B1; HNRNPA3; HNRNPD; HNRNPR; HNRNPUL1; HOXA11; HOXA13; HOXA7; HOXA9; HOXB9; HOXC10; HR; HS6ST2; HS6ST3; HSBP1.
E2F1 controls expression of ID3; IDH3G; IL4I1; ILF3; IMPDH2; ING3; INSM1; INTS3; INTS9; IPO7; IPO9; IRF2BP1; IRX3; ISL1; ITGA1; ITGA3; ITPKA; ITPR1; JADE1; JADE2; JPH1; JUNB; KANSL1L; KANSL3; KBTBD6.
E2F1 controls expression of KBTBD7; KCNA1; KCNA6; KCNB2; KCND2; KCND3; KCNH5; KCNS2; KIAA0825; KIAA1143; KIF15; KIF4A; KLF10; KLF13; KLF4; KLF5; KLHL11; KMT2E; KMT5A; KNTC1; KPNA6; KPNB1; KTN1; KY; LASP1.
E2F1 controls expression of LCOR; LGALS1; LHX2; LHX5; LIF; LIG1; LINC01138; LMX1B; LRP1; LRP8; LUC7L2; LUC7L3; LYAR; LYL1; MAML1; MAML3; MAP1A; MAP3K13; MAP3K7; MAP4K1; MAPK6; MAPT; MARCKS; MAT2A; MAZ.
E2F1 controls expression of MCM2; MCM3 [PMID 11719808]; MCM4; MCM6; MCM7; MCM8; MCMBP; MDGA1; MECOM; MEIS1; MEIS2; MELK; MEPCE; MGAT2; MIER1; MLLT6; MRC2; MRPL18; MRPL40; MRPL49; MSH2; MSH5; MSI1; MSX1; MTF2.
E2F1 controls expression of MTSS1; MXD3; MYC [PMID 1630819, 2524830, 3045126, 3677090, 9671459, 9727977 and 19 more]; MYH10; NABP2; NASP; NAT8L; NCAM1; NCBP1; NCL; NCOA6; NDUFA11; NECTIN1; NELL2; NEUROD2; NFATC2IP; NFYA; NFYC; NHLRC2; NIPBL; NKX6-2; NOL4; NOLC1; NONO; NOP10.
E2F1 controls expression of NPAT; NPR3; NR2E1; NR2F2; NR6A1; NRG2; NRGN; NRK; NRP2; NSD3; NTN1; NUFIP2; NUMA1; NUP153; NUP62; NUTF2; OARD1; OBI1; ODAD3; OGDH; OGFOD2; OLFML3; ONECUT1; ORC1 [PMID 8943353, 9778043, 10228158]; OSBPL7.
E2F1 controls expression of OSBPL9; OTUD7B; OVOL2; P2RY2; PAMR1; PAN2; PAPOLG; PAQR4; PATZ1; PAX6; PBRM1; PCDH10; PCIF1; PCLAF; PCNA [PMID 7623816, 8050359, 12782299]; PCSK1; PCSK4; PCYT2; PDS5B; PEG3; PELI2; PELO; PELP1; PHC1; PHF12.
E2F1 controls expression of PHF13; PHF20; PHF21A; PHF23; PHF5A; PHOX2B; PIAS1; PIK3CD; PIK3R3; PIM1; PKMYT1; PKN2; PLAGL1; PLD5; PLK4; PNMA3; PNPLA6; PODN; POLA1 [PMID 7623816, 8114698, 15014447]; POLA2; POLD1; POLD3; POLE2; POLE4; POLR1D.
E2F1 controls expression of POLR1G; POLR2A; POMZP3; POU2F1; POU4F1; PPIG; PPM1D; PPP1CA; PPP1CC; PPP1R8; PPP1R9B; PPP2R1A; PPP2R5E; PPRC1; PRDM16; PRIM1; PRKACA; PRKCSH; PRKDC; PRMT1; PRP4K; PRPF38A; PRPF38B; PRPS1; PRPS2.
E2F1 controls expression of PRRC2C; PSMD2; PTCHD1; PTGES3; PTMA; PTPRU; PUF60; RAB11B; RAB2A; RABL6; RAD23A; RAD51 [PMID 23954429, 24627085]; RANBP1 [PMID 10187822]; RASAL2; RASD2; RAVER1; RB1CC1; RBBP4; RBBP6; RBBP7; RBFOX1; RBL1 [PMID 7791762]; RBPJ; RECK; RELN.
E2F1 controls expression of RELT; REPS2; RET; RFC1; RHCE; RHD; RIBC1; RMI2; RND2; RNF121; RNF207; ROR1; RPA2; RPL18; RPS19; RPS20; RPS6KA3; RPS6KA5; RPUSD1; RRM2 [PMID 7623816, 15014447, 23954429]; RSBN1; RSF1; RSRC2; RTBDN; RTF1.
E2F1 controls expression of S1PR2; SALL1; SASS6; SATB1; SATB2; SDHAF2; SEMA5A; SEMA6A; SENP3; SERBP1; SEZ6; SH3KBP1; SHMT1; SHROOM2; SIK1; SIK2; SIN3A; SIX5; SKP2; SLBP; SLC12A5; SLC25A1; SLC25A11; SLC25A14; SLC25A28.
E2F1 controls expression of SLC25A3; SLC30A3; SLC35D1; SLC38A1; SLC38A2; SLC38A3; SLC39A9; SLC6A4; SLC6A5; SLC9A5; SLC9A7; SLCO3A1; SLITRK3; SLITRK4; SLITRK5; SMAD6; SMARCA1; SMC1A; SMC3; SMC6; SMG1; SNPH; SNRPD1; SNX13; SOAT1.
E2F1 controls expression of SP1; SP2; SP3; SPHK2; SPINK5; SPOCK2; SPRED2; SPTB; SPTSSB; SREK1; SRSF1; SRSF2; SRSF7; SSBP3; SSR4; ST3GAL5; STAG1; STAG2; STAG3; STK35; STMN1; STT3B; STXBP1; SUMO1; SUV39H1.
E2F1 controls expression of SYNCRIP; SYNGR4; SYNPO; SYT11; SYT6; TAOK1; TAOK2; TAOK3; TBC1D31; TBX3; TBX6; TCF15; TCP1; TENT5B; TFAP4; TFRC; THAP11; THAP8; TIGAR; TIPIN; TJAP1; TLE3; TLK2; TMEM108; TMEM143.
E2F1 controls expression of TMEM150A; TMEM187; TMEM25; TMEM255A; TMEM256; TMEM59L; TMPO; TMSB4XP8; TMUB2; TNF; TNPO3; TOPBP1; TPBG; TPK1; TPM1; TRA2B; TREX2; TRIB1; TRIM27; TRIM28; TRIM3; TRIM39; TRIM47; TRIML2; TRIR.
E2F1 controls expression of TRMT13; TRMT2A; TRMT6; TRPM7; TRPS1; TSTD2; TTC17; TUG1; TYRO3; UBA1; UBALD2; UBE2D3; UBR5; UBR7; UFD1; UGGT1; UHRF2; UNC13B; UNG; USP1; USP2; USP37; USP49; UXT; VAMP3.
E2F1 controls expression of VAX1; VCAN; VEGFB; WASF2; WBP2NL; WDR62; WEE1; XK; XPR1; YBX2; YPEL4; YPEL5; YTHDC1; YTHDF2; YWHAQ; ZBTB12; ZBTB18; ZBTB25; ZBTB4; ZBTB49; ZBTB8OS; ZCCHC8; ZCWPW1; ZDHHC17; ZEB1.
E2F1 controls expression of ZEB2; ZFP36L2; ZIM2; ZMYM2; ZMYM4; ZNF318; ZNF362; ZNF367; ZNF503; ZNF513; ZNF521; ZNF524; ZNF565; ZNF644; ZNF687; ZNRF1; ZSWIM9.
E2F1 has its expression controlled by DBP; E2F4 [PMID 7958836, 7958837, 9192872, 9724731, 10766737, 11418595 and 9 more]; FOXA1; LMO2; MAZ; MYOD1; NHLH1; PAX4; RB1 [PMID 22751436]; REPIN1; RFX1; SOX5; SOX9; SP1 [PMID 7958836, 7958837, 9192872, 9689056, 9724731, 10766737 and 3 more]; SRY; TCF3; TFAP4; TFDP1 [PMID 7958836, 7958837, 9192872, 9689056, 9724731, 10766737 and 11 more]; TFDP2 [PMID 7958836, 7958837, 9192872, 9689056, 9724731, 10766737 and 12 more]; ZEB1.